BL6339 (ANKRD17)
Homo sapiens, Harmonizome dataset NURSA Protein Complexes

Set type: protein complex
Association: protein-protein complex associations by identification of protein in complex recovered using IP-MS
Measurement: protein complex by immuno-precipitation followed by mass spectrometry

Genes (167):
RFC2, SFPQ, ENO1, GPI, RACGAP1, XRCC5, DHX15, TUBB2A, RBBP7, LMNA, EZR, HUWE1, PDIA4, PGK2, IMPDH2, TUBB4B, RXRA, HSPA4L, CCT2, PTBP1, TUBA4A, NSUN2, NDRG1, FASN, HSP90B1,
HSPA2, HSP90AA1, HSPA8, CAND1, WRNIP1, STK25, EIF4A2, HNRNPM, SEPTIN2, HSPA1L, CSE1L, RUVBL2, TUBB, NIBAN2, PCBP1, GAPDH, XPO1, IQGAP1, GCN1, STK3, EEF1A2, CPSF6, EEF1A1, DYNC1H1, PFKP,
DDX39A, TUBA3E, EIF4A1, TCP1, HSPA5, ACTG1, ACTN4, IPO7, PRDX1, UBA1, STK4, DNM1L, ARFRP1, STIP1, LCP1, PCBP3, HSPH1, KIF2C, CLASP2, EIF4A3, LDHB, FHL3, ACTG2, ANXA2, TP53BP1,
DDX5, PLOD3, TFG, CTNND1, SMC3, RUVBL1, DSP, ABCA13, HSPB1, EIF4H, TUBB3, ARHGAP45, ARCN1, DDX17, TUBA1C, CCT5, NACA, TRIM28, CNOT1, KHSRP, TKT, CLASP1, FUBP1, DDX60, IPO9,
CCT7, FLNA, WDR47, MYH9, KIF5C, DCD, PEBP1, PARP1, VCL, PABPC4, KIF23, TRIP13, CKAP5, DDX3Y, HSP90AB1, HCFC1, KPNB1, TNPO2, PDCD6IP, ANLN, ANXA1, PKM, FKBP15, PHGDH, EEF2,
CCT6A, C4B, TUBB6, HSPA1B, HSPA6, CALU, SMC4, DDB1, DDX46, HNRNPU, TUBB7P, AHNAK, SEPTIN9, CDC42BPA, ANKRD17, VIM, GTF2I, HDAC2, ENO3, NPM1, TPI1, PGK1, GATAD2B, B3GLCT, MSH2,
LDHA, DNM2, HSPA4, CCT3, BMPER, YWHAE, RIF1, PUF60, ZNF282, RPA1, TRIM21, LIMA1, USP10, RAN, STK24, KMT2A, PCBP2
